Organism: Rattus norvegicus
Source: Gene Ontology annotations
Aspect: biological process
Evidence codes: ISO sequence orthology

Genes annotated directly (1):
- Tinf2 (TERF1 interacting nuclear factor 2): involved in, ISO

Further genes annotated to more specific terms (50):
Hnrnpd, Cct8, Pif1, Ercc4, Hnrnpu, Ctnnb1, Wrap53, Fbxo4, Terf2, Rtel1, Ctc1, Nat10, Cct3, Terc, Dcp2, Ptges3, Dhx36, Gch1, Gnl3l, Atm, Acd, Mcrs1, Parn, Atr, Stn1,
Parp1, Slx4, Cct6a, Cct5, Cct2, Pot1, Hnrnpa1, Slx1b, Hnrnpc, Tp53, Tcp1, Pot1b, Naf1, Ten1, Pml, Tnks2, Hnrnpa2b1, Cct4, Tent4b, Terf1, Tnks, Exosc10, Cct7, Pinx1, Dkc1

GO term: regulation of telomere maintenance via telomere lengthening
Any process that modulates the frequency, rate or extent of telomere maintenance via telomere lengthening.
Identifier: GO:1904356
Parent terms: is a regulation of telomere maintenance
Regulates: regulates telomere maintenance via telomere lengthening
Child terms with annotated genes: regulation of telomere maintenance via telomerase (42); negative regulation of telomere maintenance via telomere lengthening (27); positive regulation of telomere maintenance via telomere lengthening (26)
